# adenoid cystic carcinoma

Organism: Drosophila melanogaster
Source: Alliance of Genome Resources disease annotations
Evidence codes: IEA electronic annotation

An adenocarcinoma that is characterized by bands or cylinders of hyalinized or mucinous stroma separating or surrounded by nests or cords of small epithelial cells.

Associated genes (8):
- p53 (p53): marker via orthology, IEA based on TP53 (Hsa)
- JhI-21 (Juvenile hormone Inducible-21): marker via orthology, IEA based on SLC7A5 (Hsa)
- Lpt (Lost PHDs of trr): implicated via orthology, IEA based on KMT2C (Hsa)
- mei-41 (meiotic 41): implicated via orthology, IEA based on ATR (Hsa)
- Utx (Utx histone demethylase): implicated via orthology, IEA based on KDM6A (Hsa)
- CD98hc (CD98 heavy chain): marker via orthology, IEA based on SLC3A2 (Hsa)
- mnd (minidiscs): marker via orthology, IEA based on SLC7A5 (Hsa)
- Rat1 (Rat1 5'-3' exoribonuclease): implicated via orthology, IEA based on XRN2 (Hsa)

Further genes annotated to more specific terms (1):
Uch

Identifier: DOID:0080202
Synonyms: adenocystic carcinoma; adenocystic carcinomas; adenoid cystic carcinomas; cylindroma; cylindromas
Parent terms: is a carcinoma; is a tonsil cancer
Child terms with annotated genes: salivary gland adenoid cystic carcinoma (1)
